GO0042308 negative regulation of protein import into nucleus
Homo sapiens, miEAA, miRWalk GO mature

microRNAs (8):
- hsa-miR-124-3p
- hsa-miR-132-3p
- hsa-miR-155-5p
- hsa-miR-16-5p
- hsa-miR-221-3p
- hsa-miR-26b-5p
- hsa-miR-331-3p
- hsa-miR-331-5p
